Gene set: Mental Depression
Species: Homo sapiens
Database: Enrichr library DisGeNET
Set type: genes associated with a disease
Resource: https://www.disgenet.org

Genes (574):
A2M, AANAT, ABAT, ABCA13, ABCB1, ABCC9, ACE, ACF, ACSL4, ADAM10, ADAMTS13, ADAMTS2, ADCY1, ADCY5, ADCY7, ADCY8, ADCYAP1, ADCYAP1R1, ADH1B, ADIPOQ, ADRA2A, ADRA2C, ADRB1, ADRB2, AGO1,
AGT, AGTR1, AHI1, AKT1, ALDH2, ALDH3A1, ALDH7A1, ALK, ALOX5AP, ALPK1, ALPL, ANK1, ANKK1, AP2B1, APOA4, APOE, APP, APRT, AQP4, AR, ARHGEF10, ARL4C, ARRB1, ARRB2, ARTN,
ASMT, ASPNAT, ATF2, ATF3, ATF4, ATF7IP, ATM, ATN1, ATP1A3, ATP2A2, ATP5F1A, ATXN3, ATXN7, AVP, AVPR1B, BAG1, BAX, BCL2L1, BDNF, BDNF-AS, BECN1, BHLHE22, BICC1, BMAL1, BMP1,
BPI, BRCA1, C1QL1, CACNA1C, CAD, CALM1, CALM2, CALM3, CAMK2A, CAMKMT, CARTPT, CASP1, CAT, CBLIF, CBS, CD1A, CD36, CDCA8, CDH13, CDKN2A, CEBPZ, CECR, CFH, CHAT, CHL1,
CHRM2, CHRNA2, CHRNA4, CHRNA6, CHRNB2, CHRNB3, CHRNB4, CISH, CIT, CLOCK, CLU, CMKLR1, CNP, CNR1, CNR2, CNTF, COMT, COPD, COX4I1, CPLX1, CPLX2, CREB1, CRH, CRHBP, CRHR1,
CRHR2, CRP, CRTC1, CRY1, CRY2, CSF2, CSMD2, CX3CR1, CXCL8, CYP1A2, CYP2B6, CYP2C19, CYP2C9, CYP2D6, CYP2D7, CYP2E1, DAOA, DAOA-AS1, DBH, DCANP1, DCP1B, DEAF1, DEPDC7, DGCR8, DGKB,
DHH, DICER1, DISC1, DIXDC1, DKK4, DLG4, DNASE1, DPP4, DPYSL2, DRD1, DRD2, DRD3, DRD4, DST, DTNBP1, DUSP1, DUSP4, DUSP6, ECT, EDN1, EEF1B2P2, EGFR, EGR3, ELK3, ENDOU,
EPHB1, EPHB2, ERBB3, ESR1, ESR2, ETFA, ETS2, EXOSC6, EYA1, F2RL3, FAAH, FABP7, FAS, FASLG, FAT1, FEV, FGF13, FGF17, FGF2, FGF20, FGF9, FGFR1, FGFR2, FKBP4, FKBP5,
FLNA, FOLH1, FOSB, FTO, FXR1, FZD1, FZD5, FZD6, GABRA3, GABRA6, GABRB3, GAD1, GAL, GALR2, GALR3, GAP43, GATA1, GCH1, GDE1, GDNF, GEMIN4, GFAP, GH1, GJA1, GLO1,
GLUL, GNAQ, GNB3, GPM6A, GPR26, GPX1, GRIA1, GRIA3, GRID1, GRIK3, GRIK4, GRIN1, GRIN2A, GRIN2B, GRIN2D, GRK2, GRM1, GRM3, GRM5, GRM7, GRN, GRPR, GSK3B, GSTM1, GSTT1,
GTS, GYPA, GYPB, GYPE, HARS1, HCN1, HCRT, HCRTR1, HDAC2, HDAC4, HDAC5, HDAC6, HDAC9, HGS, HIF1A, HOMER1, HP, HSD11B1, HSD17B6, HSP90AA1, HSP90AB1, HSP90B2P, HTR1A, HTR1B, HTR2A,
HTR2C, HTR3A, HTR3B, HTR4, HTR6, HTR7, HTT, IDO1, IFNA1, IFNA13, IFNAR1, IFNG, IGF1, IL10, IL13, IL17A, IL18, IL1A, IL1B, IL4, IL6, IL6R, IMPA2, INSRR, ITGB1,
ITGB3, JUN, KCNA3, KCNJ6, KCNK2, KIDINS220, KIT, KLK8, KRIT1, KRT20, KRT7, L1CAM, LAMC2, LDHA, LEP, LGI1, LIF, LINC02210-CRHR1, LMO3, LTA4H, LTBP3, M6PR, MAGED1, MAOA, MAOB,
MAP1LC3B, MAP2K5, MAPK1, MAPK14, MAPK3, MAPK8, MARCKS, MARS1, MC1R, MC4R, MCHR1, MCIDAS, MCL1, MCPH1, MECP2, MED12, MET, MFN2, MIR1202, MIR132, MIR137, MIR182, MIR1908, MIR330, MIR4646,
MMP12, MPO, MS4A1, MT-CO2, MT3, MTHFD1, MTHFD1L, MTHFR, MTR, MTRR, MUC1, MUTYH, NANS, NCAM1, NDRG2, NEFL, NEFM, NEIL1, NELL1, NGF, NGFR, NLGN4Y, NMS, NOS1, NOS1AP,
NOS2, NOS3, NPAS2, NPS, NPSR1, NPY, NPY1R, NPY2R, NQO1, NR1D1, NR3C1, NR3C2, NR5A1, NRG1, NRP1, NRTN, NRXN1, NTF3, NTRK1, NTRK2, NTRK3, NTS, NXPH1, OAS2, OGG1,
OPN5, OPRK1, OPRM1, OR2AG1, OR7D4, ORM1, OXT, OXTR, P2RX7, PAWR, PCLO, PCNT, PDE1B, PDE4A, PDE4B, PDE4D, PDYN, PENK, PER1, PER2, PER3, PEX5L, PFKFB3, PGC, PGR-AS1,
PIGR, PLA2G1B, PLA2G2A, PLA2G6, PLB1, PLG, PMCH, PNN, PNO1, PNOC, PNPLA2, POMC, PON1, PPARGC1A, PPIG, PPP1R1B, PPP3CC, PREP, PRKCB, PRKCI, PRL, PRSS50, PSEN1, PSMD9, PTBP1,
PTGS1, PTGS2, PTPRC, PVALB, PWAR4, PYY, RABGEF1, RAC1, RAI1, RAP1A, RAPGEF3, RAPGEF4, RARA, RBMS3, RELN, REM1, REN, RGN, RNF103, RNF123, RORA, S100A10, S100B, SAT1, SCLY,
SERPINA6, SERPINB2, SERPINE1, SERPINF1, SERPING1, SFRP1, SGCE, SHBG, SIRPA, SIRT2, SLC12A2, SLC12A7, SLC18A1, SLC18A2, SLC1A1, SLC1A2, SLC29A3, SLC2A1, SLC33A1, SLC35G1, SLC4A10, SLC5A7, SLC6A1, SLC6A15, SLC6A2,
SLC6A3, SLC6A4, SLCO1C1, SMPD1, SNAP25, SNCA, SNCG, SNORD116@, SOD1, SOD2, SORT1, SOSTDC1, SOX2, SPAST, SRD5A1, SRPX, SRRM2, SRSF5, SSPOP, STAR, STAT3, STK32C, STMN1, SUCLA2, SYN1,
SYNE1, SYP, TAC1, TACR1, TACR3, TAL1, TAT, TBP, TBX19, TEMPS, TERF2IP, TFAP2B, TFF3, TGFB1, TGFBR3, TH, TIMELESS, TLE1, TLR3, TLR4, TLX1NB, TMEM106B, TNF, TNFRSF1A, TNFRSF1B,
TNNI3, TOMM40, TP53, TPH1, TPH2, TRH, TSPAN31, TSPO, TTR, TXNRD1, UCA1, UCN, USH1G, VDR, VEGFA, VGF, VIPR2, VLDLR, WASF1, WDR26, WFS1, WWC1, YWHAZ, ZNF80
